nuclear lamina
Mus musculus, Gene Ontology annotations

The fibrous, electron-dense layer lying on the nucleoplasmic side of the inner membrane of a cell nucleus, composed of lamin filaments. The polypeptides of the lamina are thought to be concerned in the dissolution of the nuclear envelope and its re-formation during mitosis. The lamina is composed of lamin A and lamin C filaments cross-linked into an orthogonal lattice, which is attached via lamin B to the inner nuclear membrane through interactions with a lamin B receptor, an IFAP, in the membrane.

Identifier: GO:0005652
Parent terms: is a cellular anatomical structure; part of nuclear envelope; part of nuclear periphery
Child terms with annotated genes: lamin filament (6)
Aspect: cellular component
Evidence codes: IBA biological aspect of ancestor; IDA direct assay; IEA electronic annotation; ISO sequence orthology; ISS sequence or structural similarity; TAS traceable author statement

Genes annotated directly (14):
- Lmnb1 (lamin B1): is active in, IDA PMID:28241138; IBA | located in, IEA; ISO
- Pcna (proliferating cell nuclear antigen): located in, IDA PMID:10888872
- Nrm (nurim (nuclear envelope membrane protein)): located in, TAS PMID:11591818
- Cask (calcium/calmodulin dependent serine protein kinase): located in, ISO | part of, IEA
- Lmna (lamin A): is active in, IDA PMID:28241138; IDA PMID:31576060; IBA; IEA; 1 more | located in, IEA
- Hlcs (holocarboxylase synthetase (biotin- [propriony-Coenzyme A-carboxylase (ATP-hydrolysing)] ligase)): located in, ISS; ISO
- Lmnb2 (lamin B2): is active in, IDA PMID:28241138; IBA | located in, IEA
- Lbr (lamin B receptor): is active in, IDA PMID:27492478 | located in, TAS PMID:11591818
- Prr14 (proline rich 14): located in, IEA; ISO
- Nup35 (nucleoporin 35): located in, ISO
- Rnf220 (ring finger protein 220): located in, ISS; ISO
- Suv39h1 (suppressor of variegation 3-9 1): located in, ISS; IEA; ISO
- Emd (emerin): located in, TAS PMID:11591818
- Stx1b (syntaxin 1B): located in, ISO

Further genes annotated to more specific terms (3):
- Eif6 (eukaryotic translation initiation factor 6)
- Lmntd2 (lamin tail domain containing 2)
- Narf (nuclear prelamin A recognition factor)
